Organism: Homo sapiens
Source: MSigDB 2026.2.Hs, GO biological process

Members (20):
ACE ACTN2 AGT AGTR1 AGTR2 AGTRAP AHCYL1 CA2 CAMK2A CAV1 MAS1 MIR143 MIR145 PLA2G2A PPP3CA PRKCA ROCK1 ROCK2 SLC26A6 SRC

Set: GOBP_ANGIOTENSIN_ACTIVATED_SIGNALING_PATHWAY
angiotensin-activated signaling pathway
Exact source: GO:0038166
